# Idiopathic crescentic glomerulonephritis

Organism: Homo sapiens
Source: DisGeNET, all sources
Class: Disease or Syndrome

Score 0.1 to 0.3 (9):
IL1B, CCL2, MMP9, FCGR2A, MTOR, MMP3, MMP12, CCL3, COPA

Score below 0.1, mostly text-mined (71):
MPO, TGFB1, IL17A, DDR1, CCR5, CCN2, SERPINE1, RPS19, TNF, BGN, CD9, MS4A1, CD28, CD44, CD68, CCR6, COL4A3, CRK, MAPK14, DCN, ACE, EGFR, F2R, F3, FCGR3A,
FCGR3B, FN1, FOS, FOSB, IFNG, IL1A, JAK3, JUN, JUNB, JUND, BCAM, MDM2, MAP3K5, MMP2, MRC1, MAPK1, PRTN3, S100A4, CCL22, XCL1, SPP1, SYK, TAGLN, TNFSF4, VEGFA,
AIMP2, ARHGEF5, TIMELESS, CD163, GRAP2, AHSA1, CABIN1, RNF19A, POLDIP2, HAVCR1, IL17C, CD274, IL22, FOXP3, KRT20, IGAN1, PDGFD, HAVCR2, IL17RE, WG, CCR2

UMLS: C0403416
